L-alanine catabolic process
Arabidopsis thaliana, Gene Ontology annotations

The chemical reactions and pathways resulting in the breakdown of L-alanine.

Identifier: GO:0042853
Synonyms: L-alanine breakdown; L-alanine catabolism; L-alanine degradation
Parent terms: is a amino acid catabolic process; is a proteinogenic amino acid catabolic process
Aspect: biological process
Evidence codes: IBA biological aspect of ancestor; IEA electronic annotation; IMP mutant phenotype

Genes annotated directly (5):
- AGT2 (alanine:glyoxylate aminotransferase 2): involved in, IBA
- AlaAT1 (alanine aminotransferas): acts upstream of or within, IMP PMID:17319845 | involved in, IEA
- ALAAT2 (alanine aminotransferase 2): involved in, IEA
- AOAT2 (alanine-2-oxoglutarate aminotransferase 2): involved in, IEA
- GGT1: involved in, IEA
